GO term: positive regulation of G1/S transition of mitotic cell cycle
Species: Sus scrofa
Database: Gene Ontology annotations
Description: Any signaling pathway that increases or activates a cell cycle cyclin-dependent protein kinase to modulate the switch from G1 phase to S phase of the mitotic cell cycle.
Identifier: GO:1900087
Synonyms: up regulation of G1/S transition of mitotic cell cycle; up-regulation of G1/S transition of mitotic cell cycle; upregulation of G1/S transition of mitotic cell cycle
Parent terms: is a positive regulation of mitotic cell cycle phase transition; is a positive regulation of cell cycle G1/S phase transition; is a regulation of G1/S transition of mitotic cell cycle
Regulates: positively regulates G1/S transition of mitotic cell cycle
Child terms with annotated genes: traversing start control point of mitotic cell cycle (1)
Aspect: biological process
Evidence codes: IBA biological aspect of ancestor; IEA electronic annotation; ISS sequence or structural similarity

Genes annotated directly (3):
- AIF1 (allograft inflammatory factor 1): involved in, ISS
- CCND2 (cyclin D2): involved in, IBA; IEA
- RGCC (regulator of cell cycle): involved in, IBA; IEA

Genes annotated directly: involved in, IEA (16):
ADAM17 ADAMTS1 CPAP DDX3X EIF4G1 FGF10 KMT2E LSM10 LSM11 MBLAC1 RPTOR RRM1 SASS6 STIL STOX1 TFDP1

Genes annotated directly: involved in, IBA (5):
CCND1, CCND3, CCNE1, CCNE2, LOC110259300

Further genes annotated to more specific terms (1):
MTBP
